# hereditary nonpolyposis colorectal cancer type 4

Organism: Xenopus laevis
Source: Alliance of Genome Resources disease annotations
Evidence codes: IEA electronic annotation

A Lynch syndrome that has material basis in heterozygous mutation in the PMS2 gene on chromosome 7p22.

Associated genes (1):
- pms2.L (PMS1 homolog 2, mismatch repair system component L homeolog): implicated via orthology, IEA based on PMS2 (Hsa)

Identifier: DOID:0070275
Synonyms: HNPCC4; LYNCH4; Lynch syndrome 4
Parent terms: is a Lynch syndrome
